Panel: Fetal anomalies (part 3 of 9)
Species: Homo sapiens
Database: PanelApp Australia gene panels (green: diagnostic grade; amber: borderline; red: low evidence)
Description: The Fetal Anomalies panel is intended to be used in the prenatal setting where multidisciplinary review (e.g. clinical geneticist, maternal-fetal medicine specialist, genetic pathologist, clinical scientist, paediatric subspecialist) considers a monogenic disorder is likely based on the presenting clinical features. It can also be used to direct analysis as part of fetal molecular autopsy. Common example clinical indications include: • Multiple structural anomalies • Suspected skeletal dysplasias (IUGR of placental origin should be excluded) • Large echogenic kidneys (in the absence of ureter or bladder outlet obstruction) • Major CNS abnormalities (excluding neural tube defects) • Multiple contractures (excluding isolated bilateral talipes) • Nuchal translucency of greater than 6.5mm plus another anomaly (that can include a minor finding) • Isolated non-immune fetal hydrops (detected at or after the routine 18-20-week scan in the second or third trimesters), defined as fluid/oedema in at least two compartments (e.g. skin, pleural, pericardial or ascites). Chromosomal microarray is strongly recommended prior to genomic testing. More targeted panels such as Hydrops, Ventriculomegaly, Arhthrogryposis are also available. This panel is based on a targeted virtual gene panel for developmental disorders developed by the PAGE (Prenatal Assessment of Genomes and Exomes) group, Lord et al 2019, and subsequent refinement by Genomics England/NHS Genomic Medicine Service. It incorporates panels used in the Melbourne Genomics Perinatal Molecular Autopsy study.

Genes on the panel, continued:
- ZNF526: green, (biallelic; Dentici-Novelli neurodevelopmental syndrome, MIM# 619877)
- NPHP4: green, (biallelic; Nephronophthisis 4, MIM# 606966; Senior-Loken syndrome 4, MIM# 606996) PMID:12244321 PMID:12205563
- KDM6B: green, (monoallelic; Stolerman neurodevelopmental syndrome, MIM#	618505)
- PPP1R15B: amber, (biallelic; Microcephaly, short stature, and impaired glucose metabolism 2, MIM# 616817) PMID:26159176 PMID:26307080
- CRYAA: green, (both monoallelic and biallelic; Cataract 9, multiple types, MIM# 604219) PMID:9467006 PMID:11006246
- ADAMTS3: green, (biallelic; Hennekam lymphangiectasia-lymphoedema syndrome 3, OMIM:618154; Hennekam lymphangiectasia-lymphoedema syndrome 3, MONDO:0032564) PMID:30450763 PMID:28985353
- COL9A1: green, (biallelic; Stickler syndrome, type IV, MIM# 614134) PMID:16909383 PMID:21421862
- DDHD1 (DDHD domain containing 1): red, (biallelic; Spastic paraplegia 28, autosomal recessive, 609340; MONDO:0012256) PMID:23176821
- CLXN: green, (biallelic; Ciliary dyskinesia, primary, 53, MIM# 620642) PMID:36727596
- ZBTB42: amber, (biallelic; Lethal congenital contracture syndrome 6- #616248) PMID:25055871
- MAPK1: green, (monoallelic; Noonan syndrome 13 - MIM#619087) PMID:32721402
- NAGLU (N-acetyl-alpha-glucosaminidase): red, (biallelic; Mucopolysaccharidosis type IIIB (Sanfilippo B), MIM# 252920) PMID:8650226
- FAT1: green, (biallelic; multiple congenital anomalies; nephropathy) PMID:30862798 PMID:26905694
- DDOST (dolichyl-diphosphooligosaccharide--protein glycosyltransferase non-catalytic subunit): red, (biallelic; Congenital disorder of glycosylation, type Ir, MIM# 614507) PMID:22305527
- CNTNAP1: green, (biallelic; Hypomyelinating neuropathy, congenital, 3, MIM#618186; Lethal congenital contracture syndrome 7, MIM# 616286) PMID:28374019 PMID:29511323
- FBLN5 (fibulin 5): green, (biallelic; Cutis laxa, autosomal recessive, type IA, MIM#219100)
- NT5C2: amber, (biallelic; Spastic paraplegia 45, autosomal recessive, MIM# 613162; MONDO:0013165) PMID:24482476 PMID:32153630
- WASHC5: green, (biallelic; Ritscher-Schinzel syndrome 1, MIM# 220210) PMID:24065355
- TAOK1 (TAO kinase 1): green, (monoallelic; Developmental delay with or without intellectual impairment or behavioral abnormalities - MIM#619575) PMID:35091509 PMID:31230721
- SRD5A3: green, (biallelic; Congenital disorder of glycosylation, type Iq, MIM# 612379; Kahrizi syndrome, MIM# 612713) PMID:18271001 PMID:20637498
- TRMT10C: amber, (biallelic; Combined oxidative phosphorylation deficiency 30, MIM# 616974) PMID:27132592
- PEX10 (peroxisomal biogenesis factor 10): green, (biallelic; Peroxisome biogenesis disorder 6A (Zellweger), MIM# 614870) PMID:21031596
- CCDC8: green, (biallelic; 3M syndrome 3, MONDO:0013627; 3-M syndrome 3, OMIM:614205) PMID:21737058
- VSX2: green, (biallelic; Microphthalmia with coloboma 3, MIM# 610092; Microphthalmia, isolated 2, MIM# 610093) PMID:15257456 PMID:17661825
- NKX2-5: green, (monoallelic; Atrial septal defect 7, with or without AV conduction defects, MIM# 108900; Hypoplastic left heart syndrome 2, MIM# 614435) PMID:25742962 PMID:26805889
- PLEKHM1: red, (both monoallelic and biallelic; Osteopetrosis, autosomal recessive 6  - MIM#611497; Osteopetrosis, autosomal dominant 3 - MIM#618107) PMID:17404618 PMID:17997709
- GDF6 (growth differentiation factor 6): green, (monoallelic; Multiple synostoses syndrome 4 (MIM#617898)) PMID:32737436
- CCDC22 (CCC complex scaffolding subunit CCDC22): green, (x-linked; Ritscher-Schinzel syndrome 2, MIM# 300963) PMID:21826058 PMID:24916641
- FMN1 (formin 1): amber, (biallelic; oligosyndactyly; radioulnar synostosis) PMID:20610440 PMID:19383632
- PSPH: green, (biallelic; Phosphoserine phosphatase deficiency , MIM#614023; Neu-Luxova syndrome) PMID:14673469 PMID:25080166
- RPS28: green, (monoallelic; Diamond Blackfan anaemia 15 with mandibulofacial dysostosis - MIM#606164) PMID:24942156 PMID:40135709
- POLR1C: green, (biallelic; Treacher Collins syndrome 3, MIM# 248390) PMID:26151409
- ETFDH (electron transfer flavoprotein dehydrogenase): green, (biallelic; Glutaric acidemia IIC, MIM#231680)
- COX6B1: red, (biallelic; Mitochondrial complex IV deficiency, nuclear type 7, OMIM:619051) PMID:24781756 PMID:18499082
- VLDLR (very low density lipoprotein receptor): green, (biallelic; Cerebellar hypoplasia and mental retardation with or without quadrupedal locomotion 1, MIM# 224050) PMID:16080122 PMID:18326629
- KCNJ10: red, (biallelic; SESAME syndrome (MIM#612780); Enlarged vestibular aqueduct, digenic (MIM#600791)) PMID:19289823 PMID:19420365
- MED12: green, (x-linked; Lujan-Fryns syndrome, MIM#	309520; Opitz-Kaveggia syndrome, MIM#	305450) PMID:20301719
- C12orf57: green, (biallelic; Temtamy syndrome, MIM#218340)
- PPP2CA: green, (monoallelic; Neurodevelopmental disorder and language delay with or without structural brain abnormalities - MIM#618354) PMID:30595372
- CD151: red, (biallelic; Nephropathy with pretibial epidermolysis bullosa and deafness, MIM#609057) PMID:15265795 PMID:29138120
- TTI2: green, (biallelic; Mental retardation, autosomal recessive 39 (MIM#615541); Microcephaly) PMID:32061250 PMID:23956177
- RPS17: green, (monoallelic; Diamond-Blackfan anaemia 4, MIM# 612527) PMID:17647292 PMID:19061985
- UBR7: green, (biallelic; Li-Campeau syndrome - MIM#619189) PMID:33340455
- ABCC6: green, (biallelic; Arterial calcification, generalized, of infancy, 2, MIM# 614473)
- PBX1: green, (monoallelic; Congenital anomalies of kidney and urinary tract syndrome with or without hearing loss, abnormal ears, or developmental delay, OMIM:617641; Congenital anomalies) PMID:28566479 PMID:29036646
- GNAI3: green, (monoallelic; Auriculocondylar syndrome 1, OMIM #602483) PMID:22560091 PMID:16114046
- RFT1: amber, (biallelic; Congenital disorder of glycosylation, type In, OMIM:612015; RFT1-CDG, MONDO:0012783) PMID:18313027 PMID:19701946
- DUOX2 (dual oxidase 2): red, (biallelic; Thyroid dyshormonogenesis 6 - MIM#607200) PMID:33692749 PMID:34019632
- ADGRL2: red, (monoallelic; Neurodevelopmental disorder, MONDO:0700092, ADGRL2-related) PMID:30340542
- TUBGCP4: green, (biallelic; Microcephaly and chorioretinopathy, autosomal recessive, MIM#616335) PMID:25817018
- RAX: green, (biallelic; Microphthalmia, isolated 3, MIM# 611038) PMID:14662654 PMID:18783408
- RPL35A: green, (monoallelic; Diamond-Blackfan anemia 5, OMIM:612528; Diamond-Blackfan anemia 5, MONDO:0012925) PMID:18535205 PMID:32241839
- KMT2D: green, (monoallelic; Kabuki syndrome 1, MIM# 147920; KMT2D-associated syndrome) PMID:30293990 PMID:27568880
- MED25: green, (biallelic; multiple congenital anomalies; congenital heart defects) PMID:25792360 PMID:32816121
- ADAMTS19: green, (biallelic; Cardiac valvular dysplasia 2, MIM# 620067) PMID:32323311 PMID:31844321
- CYP17A1: green, (biallelic; 17-alpha-hydroxylase/17,20-lyase deficiency, MIM# 202110) PMID:2843762 PMID:14671162
- MIA3: green, (biallelic; Ondontochondrodysplasia 2 with hearing loss and diabetes , MIM#619269) PMID:33778321
- PEPD: red, (biallelic; Prolidase deficiency, OMIM #170100)
- LMNB2: green, (monoallelic; Microcephaly 27, primary, autosomal dominant - MIM#619180) PMID:33033404 PMID:40011009
- RPS26: green, (monoallelic; Diamond-Blackfan anemia 10, MIM# 613309; MONDO:0013217) PMID:20116044 PMID:23812780
- COL12A1: green, (both monoallelic and biallelic; Ullrich congenital muscular dystrophy 2, 616470; Bethlem myopathy 2, 616471) PMID:24334604 PMID:24334769
- NEB: green, (biallelic; Arthrogryposis multiplex congenita 6, MIM# 619334) PMID:10051637 PMID:22367672
- ERCC2: green, (biallelic; Cerebrooculofacioskeletal syndrome 2, MIM# 610756; MONDO:0012553) PMID:7849702 PMID:9758621
- SEMA3A: green, (biallelic; {Hypogonadotropic hypogonadism 16 with or without anosmia - MIM#614897; congenital heart disease) PMID:28075028 PMID:33369061
- NFIX: green, (monoallelic; Sotos syndrome 2 (MIM#614753); Marshall-Smith syndrome, MIM# 602535) PMID:33034087 PMID:29897170
- EXOSC9: green, (biallelic; Pontocerebellar hypoplasia, type 1D - MIM#618065) PMID:33040083 PMID:30690203
- ERI1 (exoribonuclease 1): green, (biallelic; Spondyloepimetaphyseal dysplasia, Guo-Salian type, MIM# 620663) PMID:37352860
- SUFU: green, (monoallelic; Basal cell nevus syndrome, MIM# 109400) PMID:21289193 PMID:33024317
- RBFOX2 (RNA binding fox-1 homolog 2): green, (monoallelic; RBFOX2-related congenital heart disorder (MONDO:0100557)) PMID:26785492 PMID:27670201
- AGPS: green, (biallelic; Rhizomelic chondrodysplasia punctata, type 3, MIM#600121)
- KCNQ3: red, (monoallelic; Seizures, benign neonatal, 2, MIM# 121201) PMID:33337327 PMID:25524373
- STRA6: green, (biallelic; Microphthalmia, syndromic 9, MIM# 601186) PMID:26373900 PMID:22686418
- RAD50: green, (biallelic; Nijmegen breakage syndrome-like disorder, MIM# 613078; MONDO:0013118) PMID:32212377
- KIAA0825: green, (biallelic; Polydactyly, postaxial, type A10 - MIM#618498) PMID:33776623 PMID:32147526
- LRP4: green, (biallelic; Cenani-Lenz syndactyly syndrome (MIM#212780)) PMID:23636941 PMID:23664847
- SMN1: green, (biallelic; Spinal muscular atrophy 253400; Spinal muscular atrophy 271150) PMID:32644125 PMID:11826188
- ALX4: green, (both monoallelic and biallelic; Frontonasal dysplasia 2, MIM# 613451; Parietal foramina 2, MIM#	609597) PMID:19409524
- CFAP74: red, (biallelic; infertility; primary ciliary dyskinesia) PMID:32555313
- GPT2: red, (biallelic; Neurodevelopmental disorder with microcephaly and spastic paraplegia MIM#616281) PMID:25758935 PMID:27601654
- SHOC2: green, (monoallelic; Noonan syndrome-like with loose anagen hair 1, MIM# 607721) PMID:19684605 PMID:23918763
- GLDN (gliomedin): green, (biallelic; Lethal congenital contracture syndrome 11, MIM# 617194; MONDO:0014965) PMID:27616481 PMID:32812332
- ST3GAL3: red, (biallelic; Mental retardation, autosomal recessive 12 MIM# 611090; Developmental and epileptic encephalopathy 15, MIM# 615006) PMID:23252400 PMID:21907012
- SLC6A9: green, (biallelic; Glycine encephalopathy with normal serum glycine 617301; Arthrogryposis) PMID:27773429 PMID:27481395
- CDK5RAP2: green, (biallelic; Microcephaly 3, primary, autosomal recessive, MONDO:0011488; Microcephaly 3, primary, autosomal recessive, OMIM:604804) PMID:15793586 PMID:22887808
- POMT1: green, (biallelic; Muscular dystrophy-dystroglycanopathy (congenital with brain and eye anomalies), type A, 1 236670; Walker-Walburg syndrome) PMID:17878207 PMID:19299310
- KCNJ11 (potassium inwardly rectifying channel subfamily J member 11): amber, (both monoallelic and biallelic; Diabetes mellitus, transient neonatal 3 (MIM#610582); Diabetes, permanent neonatal 2, with or without neurologic features (MIM#618856)) PMID:15115830 PMID:17327377
- MED27: green, (biallelic; Neurodevelopmental disorder with spasticity, cataracts, and cerebellar hypoplasia - MIM#619286) PMID:33443317
- GRIN1: green, (both monoallelic and biallelic; Neurodevelopmental disorder with or without hyperkinetic movements and seizures, autosomal dominant, MIM# 614254; Neurodevelopmental disorder with or without hy) PMID:29365063 PMID:27164704
- LRP6 (LDL receptor related protein 6): amber, (monoallelic; Tooth agenesis, selective, 7 - MIM#616724; cleft lip/palate) PMID:16126904 PMID:30950205
- TNXB: amber, (both monoallelic and biallelic; Vesicoureteral reflux 8 615963) PMID:19921645 PMID:28306229
- PPP2R1A: green, (monoallelic; Mental retardation, autosomal dominant 36, MIM#616362; Microcephaly-corpus callosum hypoplasia-intellectual disability-facial dysmorphism syndrome, MONDO:001460) PMID:33106617 PMID:26168268
- PGAP2: green, (biallelic; Hyperphosphatasia with mental retardation syndrome 3, MIM# 614207, MONDO:0013628) PMID:23561846 PMID:23561847
- MED17 (mediator complex subunit 17): green, (biallelic; Microcephaly, postnatal progressive, with seizures and brain atrophy, MIM#613668) PMID:30345598 PMID:33756211
- KCNQ2: red, (monoallelic; Developmental and epileptic encephalopathy 7 (MIM#613720); Myokymia (MIM#121200)) PMID:30712880 PMID:31105003
- BMP2: green, (monoallelic; Short stature, facial dysmorphism, and skeletal anomalies with or without cardiac anomalies 1, MIM# 617877) PMID:29198724
- ZNF711 (ZFX family zinc finger ZNF711): red, (x-linked; Mental retardation, X-linked 97, OMIM #300803) PMID:27993705 PMID:19377476
- LEMD3 (LEM domain containing 3): red, (monoallelic; Buschke-Ollendorff syndrome MIM#166700; Osteopoikilosis with or without melorheostosis MIM#166700)
- KCNJ8: green, (monoallelic; Cantu syndrome) PMID:24700710 PMID:25275207
- PARN: green, (biallelic; Dyskeratosis congenita, autosomal recessive 6, MIM# 616353) PMID:25893599 PMID:26342108
- DYM: green, (biallelic; Smith-McCort dysplasia , MM#607326; Dyggve-Melchior-Clausen disease, MIM#223800) PMID:12491225 PMID:12554689
- TFAP2A: green, (monoallelic; Branchiooculofacial syndrome, MIM# 113620) PMID:19206157 PMID:19685247
- SIK1: red, (monoallelic; Developmental and epileptic encephalopathy 30 (MIM#616341)) PMID:25839329
- TMEM138: green, (biallelic; Joubert syndrome 16, MIM# 614465; MONDO:0013764) PMID:22282472 PMID:28102635
- DONSON: green, (biallelic; Microcephaly, short stature, and limb abnormalities, MIM# 617604; Microcephaly-micromelia syndrome, MIM# 251230) PMID:28191891 PMID:28630177
- GNB5: red, (biallelic; gnb5-related intellectual disability-cardiac arrhythmia syndrome MONDO:0014953; Lodder-Merla syndrome, type 1, with impaired intellectual development and cardia) PMID:27523599 PMID:27677260
- FTSJ1 (FtsJ RNA 2'-O-methyltransferase 1): red, (x-linked; Intellectual developmental disorder, X-linked 9, MIM#	309549) PMID:15342698 PMID:18081026
- DLG3: red, (x-linked; Mental retardation, X-linked 90, MIM#300850) PMID:28777483 PMID:24721225
- ODAD4: green, (biallelic; Ciliary dyskinesia, primary, 35 (MIM#617092)) PMID:27486780 PMID:31765523
- CHST3: green, (biallelic; Spondyloepiphyseal dysplasia with congenital joint dislocations, MIM# 143095) PMID:18513679
- DLAT: red, (biallelic; Pyruvate dehydrogenase E2 deficiency, MIM#245348) PMID:16049940 PMID:29093066
- CLTC: green, (monoallelic; Mental retardation, autosomal dominant 56, MIM# 617854) PMID:33743358 PMID:29100083
- WT1 (WT1 transcription factor): green, (monoallelic; Denys-Drash syndrome, MIM# 194080; Frasier syndrome, MIM#136680)
- MESP2: green, (biallelic; Spondylocostal dysostosis 2, autosomal recessive (MIM#608681)) PMID:18485326
- CRYBB3: green, (both monoallelic and biallelic; Cataract 22, MIM# 609741) PMID:15914629 PMID:23508780
- PXDN: green, (biallelic; Anterior segment dysgenesis 7, with sclerocornea, MIM# 269400) PMID:21907015 PMID:24939590
- MKKS: green, (biallelic; McKusick-Kaufman syndrome, MIM# 236700; Bardet-Biedl syndrome 6, MIM# 605231) PMID:10973251 PMID:10802661
- SMARCE1: green, (monoallelic; Coffin-Siris syndrome 5, MIM# 616938) PMID:22426308 PMID:23906836
- CLCNKB: green, (biallelic; Bartter syndrome, type 3, MIM#607364; Bartter syndrome, type 4b, digenic, MIM#613090) PMID:18310267 PMID:29254190
- GJC2: green, (biallelic; Leukodystrophy, hypomyelinating, 2 MIM#608804) PMID:19056803 PMID:31431325
- FEZF1: red, (biallelic; Hypogonadotropic hypogonadism 22, with or without anosmia, MIM#	616030)
- NKX6-2: red, (biallelic; Spastic ataxia 8, autosomal recessive, with hypomyelinating leukodystrophy, MIM# 617560; MONDO:0033043) PMID:28575651 PMID:15601927
- SGCG: red, (biallelic; Autosomal recessive limb-girdle muscular dystrophy type 2C, MONDO:0009677; Muscular dystrophy, limb-girdle, autosomal recessive 5, OMIM:253700)
- CACNA1G: amber, (monoallelic; Spinocerebellar ataxia 42, early-onset, severe, with neurodevelopmental deficits, 618087) PMID:29878067 PMID:31836334
- PAX6: green, (monoallelic; Microphthalmia; Coloboma, ocular, MIM# 120200) PMID:31700164 PMID:30986449
- YRDC: green, (biallelic; Galloway-Mowat syndrome 10, OMIM # 619609) PMID:34545459
- AP4B1: green, (biallelic; Spastic paraplegia 47, autosomal recessive, OMIM:614066; Hereditary spastic paraplegia 47, MONDO:0013551) PMID:21620353 PMID:22290197
- CHAT: green, (biallelic; Myasthenic syndrome, congenital, 6, presynaptic 254210) PMID:11172068 PMID:12756141
- FANCL: green, (biallelic; Fanconi anemia, complementation group L, OMIM:614083; Fanconi anemia complementation group L, MONDO:0013566) PMID:19405097 PMID:25754594
- CDT1: green, (biallelic; Meier-Gorlin syndrome 4, MIM#613804)
- SLC52A2: red, (biallelic; Brown-Vialetto-Van Laere syndrome 2 (MIM#614707)) PMID:10797435 PMID:22740598
- STIL: green, (biallelic; Microcephaly 7, primary, autosomal recessive, MONDO:0012989; Microcephaly 7, primary, autosomal recessive, OMIM:612703) PMID:29230157 PMID:19215732
- TUBB2A (tubulin beta 2A class IIa): green, (monoallelic; Cortical dysplasia, complex, with other brain malformations 5, OMIM:615763; Complex cortical dysplasia with other brain malformations 5, MONDO:0014337) PMID:28840640 PMID:30016746
- XPC: red, (biallelic; Xeroderma pigmentosum, group C, MIM# 278720; MONDO:0010211) PMID:10447254
- PKD1L1: green, (biallelic; Heterotaxy, visceral, 8, autosomal (MIM#617205)) PMID:31026592 PMID:27616478
- WDR73: green, (biallelic; Galloway-Mowat syndrome 1, MIM#251300) PMID:25466283 PMID:26123727
- CYP11A1: green, (biallelic; Adrenal insufficiency, congenital, with 46XY sex reversal, partial or complete, MIM# 613743) PMID:28425981 PMID:12161514
- HMX1: green, (biallelic; Oculoauricular syndrome, MIM#612109)
- TMEM237 (transmembrane protein 237): green, (biallelic; Joubert syndrome 14, MIM# 614424) PMID:22152675
- EXOC3L2: green, (biallelic; Brain malformation renal syndrome, MIM# 620943) PMID:28749478 PMID:27894351
- CTCF: green, (monoallelic; Mental retardation, autosomal dominant 21 (MIM#615502)) PMID:23746550 PMID:31239556
- MFN2: amber, (biallelic; Mitochondrial disease, MONDO:0044970, MFN2-related)
- PITX1: green, (monoallelic; Brachydactyly-elbow wrist dysplasia syndrome, MONDO:0008520; Clubfoot, MONDO:0007342) PMID:21775501 PMID:22258522
- ADGRG1: green, (biallelic; Polymicrogyria, bilateral frontoparietal, MIM#606854) PMID:16240336
- NPRL3: green, (monoallelic; Epilepsy, familial focal, with variable foci 3- MIM#617118) PMID:27173016 PMID:26285051
- ATAD3A: green, (both monoallelic and biallelic; Harel-Yoon syndrome, MIM# 617183; Pontocerebellar hypoplasia, hypotonia, and respiratory insufficiency syndrome, neonatal lethal (PHRINL SYNDROME) 618810) PMID:33845882 PMID:28549128
- KIF2A: green, (monoallelic; Complex cortical dysplasia with other brain malformations 3, MONDO:0014170; Cortical dysplasia, complex, with other brain malformations 3, OMIM:615411) PMID:23603762 PMID:21594994
- RNASEH2C: green, (biallelic; Aicardi-Goutieres syndrome 3 (MIM# 610329), AR) PMID:20301648 PMID:24183309
- LRBA: red, (biallelic; Immunodeficiency, common variable, 8, with autoimmunity MIM#614700)
- CHD2: red, (monoallelic; Developmental and epileptic encephalopathy 94, MIM# 615369)
- TRAPPC9: green, (biallelic; Intellectual disability, autosomal recessive 13 (MIM# 613192)) PMID:22549410 PMID:20004765
- RERE: green, (monoallelic; Neurodevelopmental disorder with or without anomalies of the brain, eye, or heart, MIM# 616975) PMID:27087320 PMID:23451234
- PPP1R12A: green, (monoallelic; Genitourinary and/or/brain malformation syndrome MIM#618820)
- KIAA0586: green, (biallelic; Joubert syndrome 23 616490; Short-rib thoracic dysplasia 14 with polydactyly 616546) PMID:26096313 PMID:26166481
- SLC29A3: green, (biallelic; H syndrome, MONDO:0011273; Histiocytosis-lymphadenopathy plus syndrome, OMIM:602782) PMID:18940313 PMID:19336477
- NAA15: green, (monoallelic; Intellectual developmental disorder, autosomal dominant 50, with behavioral abnormalities, MIM 617787) PMID:31127942 PMID:33557580
- USP18: green, (biallelic; Pseudo-TORCH syndrome 2, MIM#617397) PMID:27325888 PMID:12833411
- RMND1: green, (biallelic; Combined oxidative phosphorylation deficiency 11, MIM# MIM#614922) PMID:23022099 PMID:25604853
- GATA2: amber, (monoallelic; Emberger syndrome, MIM# 614038) PMID:21892158
- CDX2: green, (monoallelic; Genetic multiple congenital anomalies/dysmorphic syndrome, MONDO:0043005; Congenital abnormalities of anus, renal and urogenital system, vertebrae and/or the li) PMID:29177441
- ELOVL4: green, (biallelic; Ichthyosis, spastic quadriplegia, and mental retardation MIM#614457) PMID:24566826 PMID:26258735
- TTN: green, (biallelic; TTN-related myopathy MONDO:0100175) PMID:24105469 PMID:31660661
- DHCR7: green, (biallelic; Smith-Lemli-Opitz syndrome, MIM# 270400) PMID:31840946 PMID:23059950
- TRMT10A: green, (biallelic; Microcephaly, short stature, and impaired glucose metabolism 1, MIM# 616033; MONDO:0000208) PMID:24204302 PMID:25053765
- GABRA1: red, (monoallelic; Epileptic encephalopathy, early infantile, 19 615744; Rett syndrome) PMID:11992121 PMID:21714819
- ASNS: green, (biallelic; Asparagine synthetase deficiency, MIM#615574) PMID:24139043
- MGP: green, (biallelic; Keutel syndrome, MIM #245150)
- KIAA0753: green, (biallelic; Orofaciodigital syndrome XV, MONDO:0014932; Orofaciodigital syndrome XV, OMIM:617127) PMID:28220259 PMID:29138412
- DRG1: green, (biallelic; Tan-Almurshedi syndrome, MIM# 620641)
- BIN1: green, (biallelic; Centronuclear myopathy 2, MIM# 255200) PMID:17676042
- FZD5: amber, (monoallelic; Microphthalmia/coloboma 11, MIM# 620731) PMID:32737437 PMID:26908622
- NXN: green, (biallelic; Robinow syndrome, autosomal recessive 2, OMIM:618529; Robinow syndrome, autosomal recessive 2, MONDO:0032800) PMID:29276006 PMID:32954672
- FGFR2: green, (monoallelic; LADD syndrome, MIM#149730; Apert syndrome, MIM# 101200) PMID:28425981
- PI4KA: green, (biallelic; Polymicrogyria, perisylvian, with cerebellar hypoplasia and arthrogryposis MIM#616531; Polymicrogyria, perisylvian, with cerebellar hypoplasia and arthrogryposi) PMID:34415310
- CA5A: red, (biallelic; Hyperammonemia due to carbonic anhydrase VA deficiency, MIM# 615751) PMID:26913920
- HDAC4: amber, (monoallelic; Brachydactyly mental retardation syndrome; Brachydactyly without intellectual disability) PMID:24715439 PMID:20691407
- IDH1: red, (other; Ollier disease MONDO:0008145; Maffucci syndrome MONDO:0013808) PMID:22057234 PMID:22057236
- FKBP14: green, (biallelic; Ehlers-Danlos syndrome, kyphoscoliotic type, 2, MIM# 614557) PMID:22265013 PMID:24773188
- COG7: green, (biallelic; Congenital disorder of glycosylation, type IIe , MIM#608779) PMID:15107842 PMID:17356545
- ADNP (activity dependent neuroprotector homeobox): green, (monoallelic; Helsmoortel-van der Aa syndrome MIM#615873; MONDO:0014379) PMID:24531329 PMID:25057125
- MSMO1 (methylsterol monooxygenase 1): green, (biallelic; Microcephaly-congenital cataract-psoriasiform dermatitis syndrome, MONDO:0014793; Microcephaly, congenital cataract, and psoriasiform dermatitis, OMIM:616834) PMID:27604308 PMID:21285510
- GATAD2A (GATA zinc finger domain containing 2A): amber, (monoallelic; Neurodevelopmental disorder, MONDO:0700092, GATAD2A-related) PMID:17565372
- COL9A2: green, (biallelic; Stickler syndrome, type V, MIM# 614284) PMID:21671392 PMID:31090205
- BBS10: green, (biallelic; Bardet-Biedl syndrome 10, MIM# 615987) PMID:16582908 PMID:19252258
- CNTNAP2 (contactin associated protein 2): green, (biallelic; Cortical dysplasia-focal epilepsy syndrome, MIM# 610042) PMID:16571880 PMID:19896112
- PRIM1 (DNA primase subunit 1): green, (biallelic; Primordial dwarfism-immunodeficiency-lipodystrophy syndrome, MONDO:0859276) PMID:33060134 PMID:38773012
- ATN1: green, (monoallelic; Congenital hypotonia, epilepsy, developmental delay, and digital anomalies - MIM#618494) PMID:34212383 PMID:30827498
- HGSNAT (heparan-alpha-glucosaminide N-acetyltransferase): red, (biallelic; Mucopolysaccharidosis type IIIC (Sanfilippo C), MIM# 252930; MONDO:0009657) PMID:19479962 PMID:31228227
- BRAF: green, (monoallelic; Noonan syndrome 7, MIM# 613706; Cardiofaciocutaneous syndrome, MIM# 115150) PMID:19206169 PMID:18042262
- NEDD4L: green, (monoallelic; Periventricular nodular heterotopia 7, MONDO:0014966; Periventricular nodular heterotopia 7, OMIM:617201) PMID:27694961 PMID:28515470
- SMPD4: green, (biallelic; Neurodevelopmental disorder with microcephaly, arthrogryposis, and structural brain anomalies, MONDO:0032838; Neurodevelopmental disorder with microcephaly, art) PMID:31495489
- COLEC10 (collectin subfamily member 10): green, (biallelic; 3MC syndrome 3, MONDO:0009554; 3MC syndrome 3, OMIM:248340) PMID:28301481 PMID:34740859
- IRX4: red, (monoallelic; Ventricular septal defect) PMID:21544582
- MYBPC2: red, (biallelic; Hydrops; Hygroma) PMID:32732226
- BCAP31: green, (x-linked; Deafness, dystonia, and cerebral hypomyelination, MIM# 300475) PMID:24011989 PMID:31330203
- ACAT1: red, (biallelic; Alpha-methylacetoacetic aciduria, MIM# 203750)
- FILIP1: green, (biallelic; ANeuromuscular disorder, congenital, with dysmorphic facies, MIM# 620775) PMID:36943452
- OFD1: green, (x-linked; Orofaciodigital syndrome I, MIM# 311200; Joubert syndrome 10, MIM# 300804)
- PPIB: green, (biallelic; Osteogenesis imperfecta, type IX, MIM# 259440) PMID:19781681 PMID:32392875
- AKT3: green, (monoallelic; Megalencephaly-polymicrogyria-polydactyly-hydrocephalus syndrome 2 (MIM#615937)) PMID:28969385
- NEK9: green, (biallelic; Arthrogryposis, Perthes disease, and upward gaze palsy, MONDO:0013660; NEK9-related lethal skeletal dysplasia, MONDO:0014870) PMID:26908619 PMID:26633546
- QARS1: green, (biallelic; Microcephaly, progressive, seizures, and cerebral and cerebellar atrophy, MIM# 615760) PMID:28620870 PMID:25471517
- CPT2: green, (biallelic; CPT II deficiency, lethal neonatal, MIM# 608836) PMID:11477613 PMID:12410208
- ODAD2: green, (biallelic; Ciliary dyskinesia, primary, 23, MIM# 615451) PMID:31765523 PMID:23849778
- TUBG1: green, (monoallelic; Cortical dysplasia, complex, with other brain malformations 4, OMIM #615412) PMID:27010057 PMID:23603762
- FANCD2: green, (biallelic; Fanconi anaemia, complementation group D2, MIM# 227646) PMID:20301575 PMID:17436244
- NPC1: green, (biallelic; Niemann-Pick disease, type C1/ type D (MIM#257220)) PMID:12408188 PMID:9211849
- TRIM32: red, (biallelic; Bardet-Biedl syndrome 11, MIM# 615988; Muscular dystrophy, limb-girdle, autosomal recessive 8, MIM# 254110) PMID:30823891 PMID:16606853
- EML1: green, (biallelic; Band heterotopia, OMIM:600348) PMID:31710781
- PTEN: amber, (monoallelic; Macrocephaly/autism syndrome, MIM# 605309) PMID:32959437
- PKLR: green, (biallelic; Pyruvate kinase deficiency 266200) PMID:29549173 PMID:8285758
- CNOT3: green, (monoallelic; Intellectual developmental disorder with speech delay, autism, and dysmorphic facies , MIM#618672) PMID:31201375
- PEX7: green, (biallelic; Peroxisome biogenesis disorder 9B, OMIM# 614879; Rhizomelic chondrodysplasia punctata, type 1, OMIM# 215100) PMID:11781871 PMID:12325024
- FLAD1: red, (biallelic; Lipid storage myopathy due to flavin adenine dinucleotide synthetase deficiency MIM#255100)
- CENPE: red, (biallelic; Microcephaly 13, primary, autosomal recessive (MIM#616051)) PMID:24748105 PMID:30086807
- TAC3 (tachykinin precursor 3): red, (biallelic; Hypogonadotropic hypogonadism 10 with or without anosmia	, MIM#614839)
- ABCD1: red, (x-linked; Adrenoleukodystrophy, MIM# 300100)
- CHKB: green, (biallelic; Muscular dystrophy, congenital, megaconial type, MIM# 602541) PMID:21665002 PMID:23692895
- FKRP: green, (biallelic; Muscular dystrophy-dystroglycanopathy (congenital with brain and eye anomalies), type A, 5 613153) PMID:26833294 PMID:30461124
- PLS3: green, (x-linked; Bone mineral density QTL18, osteoporosis - MIM#300910; Diaphragmatic hernia 5, X-linked, MIM# 306950) PMID:32655496 PMID:25209159
- NODAL: amber, (monoallelic; Heterotaxy, visceral, 5 (MIM#270100)) PMID:9354794 PMID:19064609
- JAGN1: amber, (biallelic; Neutropenia, severe congenital, 6, autosomal recessive (MIM#616022)) PMID:25129144
- UFM1: red, (biallelic; Leukodystrophy, hypomyelinating, 14 MIM#617899) PMID:28931644 PMID:29868776
- SLC30A7: amber, (monoallelic; Joubert syndrome (MONDO:0018772), SLC30A7-related) PMID:35751429
- ETHE1: red, (biallelic; Ethylmalonic encephalopathy, MIM# 602473)
- LMOD1: amber, (biallelic; Megacystis-microcolon-intestinal hypoperistalsis syndrome 3, MIM# 619362) PMID:28292896
- GALT: red, (biallelic; Galactosaemia, MIM#230400)
- ORAI1: green, (both monoallelic and biallelic; Myopathy, tubular aggregate, 2 - #615883) PMID:31448844
- G6PD (glucose-6-phosphate dehydrogenase): red, (x-linked; Haemolytic anaemia, G6PD deficient (300908)) PMID:1316704 PMID:26279483
- GPAA1: red, (biallelic; Glycosylphosphatidylinositol biosynthesis defect 15, MIM# 617810) PMID:29100095
- ENO1: red, (monoallelic; Polymicrogyria, MONDO:0000087, ENO1-related) PMID:32488097
- BBS1: green, (biallelic; Bardet-Biedl syndrome 1 MONDO:0008854; Bardet-Biedl syndrome 1 OMIM:209900) PMID:20177705
- HAND2: amber, (monoallelic; Congenital heart disease, MONDO:0005453, HAND2-related) PMID:26865696 PMID:32134193
- ROBO2: green, (monoallelic; Vesicoureteral reflux 2 - MIM#610878; CAKUT) PMID:18235093 PMID:19350278
- SLIT3: amber, (biallelic; Congenital diaphragmatic hernia MONDO:0005711, SLIT3-related) PMID:33933663
- POC1A: green, (biallelic; Short stature, onychodysplasia, facial dysmorphism, and hypotrichosis, MIM#614813)
- DNAH6 (dynein axonemal heavy chain 6): red, (biallelic; Heterotaxy) PMID:26918822
- WDR62: green, (biallelic; Microcephaly 2, primary, autosomal recessive, with or without cortical malformations, MIM# 604317; MONDO:0011435) PMID:20890279 PMID:20729831
- CLPB: green, (both monoallelic and biallelic; 3-methylglutaconic aciduria, type VII, with cataracts, neurologic involvement and neutropaenia, MIM# 616271) PMID:25597510 PMID:34140661
- MYT1L: red, (monoallelic; Mental retardation, autosomal dominant 39, MIM# 616521) PMID:32065501
- DNAAF5 (dynein axonemal assembly factor 5): green, (biallelic; Primary ciliary dyskinesia 18, MONDO:0013940; Ciliary dyskinesia, primary, 18, OMIM:614874) PMID:23040496 PMID:29363216
- MDH2: red, (biallelic; Developmental and epileptic encephalopathy 51 MIM#617339) PMID:27989324 PMID:34766628
